Gene set: common cardinal vein
Species: Danio rerio
Database: FishEnrichr library Phenotype GeneRIF
Set type: genes linked to the term through PubMed papers that mention both

Genes (13):
cd164 sox7 kdrl vegfaa 192346 vhl plxnd1 fbn3 bhlhe40 bhlhe41 cdh5 sema3d nrp1a
